Organism: Saccharomyces cerevisiae S288C
Source: Alliance of Genome Resources disease annotations
Evidence codes: IEA electronic annotation

Associated genes (1):
- ATG7 (Atg7p): implicated via orthology, IEA based on ATG7 (Hsa)

Disease: autosomal recessive spinocerebellar ataxia 31
An autosomal recessive cerebellar ataxia characterized by global developmental delay with hypotonia and variably impaired intellectual and language development that has material basis in homozygous or compound heterozygous mutation in the ATG7 gene on chromosome 3p25.
Identifier: DOID:0070412
Synonyms: ATG7-RELATED CONDITION; SCAR31
Parent terms: is a autosomal recessive cerebellar ataxia
